Organism: Homo sapiens
Source: DISEASES (Jensen lab), experiments channel; confidence from 1 to 5

Genes annotated directly: confidence 2, TIGA (34):
- ATF7IP (activating transcription factor 7 interacting protein)
- BAK1 (BCL2 antagonist/killer 1)
- BDH2 (3-hydroxybutyrate dehydrogenase 2)
- CENPE (centromere protein E)
- CLPTM1L (CLPTM1 like)
- CLSTN1 (calsyntenin 1)
- DDX52 (DExD-box helicase 52)
- DMRT1 (doublesex and mab-3 related transcription factor 1)
- DMRT3 (doublesex and mab-3 related transcription factor 3)
- HNF1B (HNF1 homeobox B)
- HSF5 (heat shock transcription factor 5)
- ITPR3 (inositol 1,4,5-trisphosphate receptor type 3)
- KANK1 (KN motif and ankyrin repeat domains 1)
- KITLG (KIT ligand)
- MAD1L1 (mitotic arrest deficient 1 like 1)
- MAP2K1 (mitogen-activated protein kinase kinase 1)
- MRM2 (mitochondrial rRNA methyltransferase 2)
- MTMR4 (myotubularin related protein 4)
- PIK3CD (phosphatidylinositol-4,5-bisphosphate 3-kinase catalytic subunit delta)
- PLBD1 (phospholipase B domain containing 1)
- SEPTIN4 (septin 4)
- SLC25A33 (solute carrier family 25 member 33)
- SLC6A18 (solute carrier family 6 member 18)
- SLC6A19 (solute carrier family 6 member 19)
- SLC9B2 (solute carrier family 9 member B2)
- TERT (telomerase reverse transcriptase)
- TEX14 (testis expressed 14, intercellular bridge forming factor)
- TMCO1 (transmembrane and coiled-coil domains 1)
- TMEM201 (transmembrane protein 201)
- TRIML2 (tripartite motif family like 2)
- UCK2 (uridine-cytidine kinase 2)
- ZFP42 (ZFP42 zinc finger protein)
- ZNF728 (zinc finger protein 728)
- ZNF730 (zinc finger protein 730)

Genes annotated directly: confidence 1, TIGA (123):
KATNA1 YBEY TENT4B PAQR6 NEDD4 HPGDS PRTG GK5 MLKL ESYT2 G3BP2 SEC62 TFDP2 RCHY1 SLC25A44 TFCP2L1 MPV17L NLRP12 SMG5 KCTD21 DNASE1L1 MYADM ZNF726 ZNF257 CNEP1R1
VHLL SUGCT CRKL THAP7 FAM53B EMD TEX28 GLG1 PHC3 TXNDC11 HEATR3 SNAPC5 MARF1 OPN1MW3 SLC6A3 SLC7A4 NUP43 ZNF208 PCMT1 SPATC1L RFWD3 LZTR1 ZC3H7A BMERB1 PKNOX2
SPRY4 GPR160 ZWILCH LATS1 PDE8A DAZL DIS3L SNAP29 RSL1D1 PCNT CLASP1 PRDM14 AIFM3 KCNAB1 CTSB TMEM218 SAMD7 LHPP C21orf58 SLC28A1 ZNF254 NDFIP1 OPN1MW2 LRRC74B LSS
NCOA2 RPL4 SEMA4A SMARCAD1 P2RX6 SSR3 TKTL1 ZC3H18 CLUL1 USP35 THAP6 NPIPA5 TBPL2 CNOT2 FBXO34 TIPIN GLMP RPL10 ODAPH ZNF676 ZNF469 MYRFL ZFPM1 FDFT1 PMF1
NCAPG2 MCM3AP ATG14 BICD1 ZNF638 RFTN1 GATA4 GAB2 PRKCG FA2H NEIL2 TMEM79 GSPT1 BGLAP ZFP64 FLNA PAIP2B RESF1 GINM1 CDKL2 LCTL TIPARP LMNA

Term: testicular germ cell cancer
A testicular cancer that has material basis in germ cells.
Identifier: DOID:5557
Synonyms: germ cell tumor of testis; malignant testicular germ cell neoplasm
Parent terms: is a germ cell cancer; is a testicular cancer
